# negative regulation of telomere maintenance via recombination

Organism: Rattus norvegicus
Source: Gene Ontology annotations
Aspect: biological process
Evidence codes: IBA biological aspect of ancestor; IEA electronic annotation; ISO sequence orthology

Any process that stops, prevents, or reduces the frequency, rate or extent of a recombinational process involved in the maintenance of proper telomeric length.

Genes annotated directly (1):
- Terf2 (telomeric repeat binding factor 2): involved in, IBA; IEA; ISO

Identifier: GO:0032208
Synonyms: down regulation of telomere maintenance via recombination; down-regulation of telomere maintenance via recombination; downregulation of telomere maintenance via recombination
Parent terms: is a negative regulation of telomere maintenance; is a regulation of telomere maintenance via recombination; is a negative regulation of mitotic recombination; is a negative regulation of DNA recombination at telomere
Regulates: negatively regulates telomere maintenance via recombination
